# UDP-glucose metabolic process (GO:0006011)

Organism: Drosophila melanogaster
Source: FlyEnrichr library GO Biological Process GeneRIF Predicted zscore
Set type: genes predicted for the term from their co-expression with genes already linked to it

Genes (25):
AlaRS, Arp3, CaBP1, cpa, Cyfip, dos, Exo84, gammaCOP, Gp93, Hem, JhI-21, LKRSDH, loco, MAPk-Ak2, mst, ncd, p115, pes, Pngl, PPO3, RNaseZ, scf, Sec6, Septin2, Swip-1
